imaginal disc-derived wing hair outgrowth
Drosophila melanogaster, Gene Ontology annotations

Extrusion of a cellular projection from the apical membrane of an epithelial cell in an imaginal disc-derived wing. Outgrowth initiates approximately 35 hours after puparium formation from the distal side of the cell, and at this stage the cellular extension is termed a prehair.

Identifier: GO:0035318
Synonyms: wing hair outgrowth
Parent terms: is a post-embryonic animal morphogenesis; is a cell projection morphogenesis; part of imaginal disc-derived wing hair organization
Aspect: biological process
Evidence codes: IMP mutant phenotype

Genes annotated directly (1):
- Cdc42 (Cell division cycle 42): involved in, IMP PMID:8947551
